Relations of Homo sapiens FRMD1 in curated interaction databases, through Pathway Commons

FRMD1 interacts with A2ML1 (IntAct/BioGRID) [PMID 28514442, 33961781]; ALDH3A1 (IntAct/BioGRID) [PMID 28514442, 33961781]; AMER1 (IntAct/BioGRID) [PMID 28514442, 33961781]; AMY1A (IntAct/BioGRID) [PMID 28514442, 33961781]; AMY1B (IntAct/BioGRID) [PMID 28514442, 33961781]; AMY1C (IntAct/BioGRID) [PMID 28514442, 33961781]; ANXA1 (IntAct/BioGRID) [PMID 28514442, 33961781]; BPIFA2 (IntAct/BioGRID) [PMID 28514442, 33961781]; BPIFB2 (IntAct/BioGRID) [PMID 28514442, 33961781]; CA6 (IntAct/BioGRID) [PMID 28514442, 33961781]; CALML3 (IntAct/BioGRID) [PMID 28514442, 33961781]; CALML5 (IntAct/BioGRID) [PMID 28514442]; CRNN (IntAct/BioGRID) [PMID 28514442, 33961781]; CST1 (IntAct/BioGRID) [PMID 28514442, 33961781]; CST2 (IntAct/BioGRID) [PMID 28514442, 33961781]; CST4 (IntAct/BioGRID) [PMID 28514442, 33961781]; CST5 (IntAct/BioGRID) [PMID 28514442]; DMBT1 (IntAct/BioGRID) [PMID 28514442, 33961781]; DSG3 (IntAct/BioGRID) [PMID 28514442, 33961781]; DSTYK (IntAct/BioGRID) [PMID 28514442, 33961781]; ECM1 (IntAct/BioGRID) [PMID 28514442]; EVPL (IntAct/BioGRID) [PMID 28514442, 33961781]; FLG (BioGRID) [PMID 33961781]; GBP6 (IntAct/BioGRID) [PMID 28514442, 33961781]; HBB (IntAct/BioGRID) [PMID 28514442].
FRMD1 interacts with IGHA1 (IntAct) [PMID 28514442]; IGHA2 (IntAct) [PMID 28514442]; IGHG2 (IntAct) [PMID 28514442]; IGLL5 (IntAct/BioGRID) [PMID 28514442, 33961781]; ITPR3 (IntAct/BioGRID) [PMID 28514442, 33961781]; IVL (IntAct/BioGRID) [PMID 28514442, 33961781]; JCHAIN (IntAct/BioGRID) [PMID 28514442, 33961781]; KIAA0232 (IntAct/BioGRID) [PMID 28514442, 33961781]; LCP1 (BioGRID) [PMID 33961781]; LTF (IntAct/BioGRID) [PMID 28514442, 33961781]; LYZ (IntAct/BioGRID) [PMID 28514442, 33961781]; MPO (IntAct/BioGRID) [PMID 28514442, 33961781]; MUC5B (IntAct/BioGRID) [PMID 28514442, 33961781]; MUC7 (IntAct/BioGRID) [PMID 28514442, 33961781]; PASK (IntAct/BioGRID) [PMID 28514442, 33961781]; PIGR (IntAct/BioGRID) [PMID 28514442, 33961781]; PIN4 (IntAct/BioGRID) [PMID 27107012]; PPIA (BioGRID) [PMID 28514442, 33961781]; PPIB (BioGRID) [PMID 28514442, 33961781]; PPL (IntAct/BioGRID) [PMID 28514442, 33961781]; PPP2R5B (BioGRID) [PMID 28514442]; PRKAR1B (BioGRID) [PMID 33961781]; RAB2A (IntAct/BioGRID) [PMID 32296183]; SCEL (IntAct/BioGRID) [PMID 28514442, 33961781]; SERPINB13 (BioGRID) [PMID 33961781].
FRMD1 interacts with SERPINB4 (IntAct/BioGRID) [PMID 28514442]; SERPINB5 (IntAct/BioGRID) [PMID 28514442, 33961781]; SKAP2 (IntAct/BioGRID) [PMID 28514442, 33961781]; SPRR3 (IntAct/BioGRID) [PMID 28514442, 33961781]; TRAF7 (IntAct/BioGRID) [PMID 28514442, 33961781]; ZG16B (IntAct/BioGRID) [PMID 28514442, 33961781].